Gene list: CDK-mediated phosphorylation and removal of Cdc6
Species: Homo sapiens
Database: Harmonizome dataset Reactome Pathways 2024
Link: https://reactome.org/PathwayBrowser/#/R-HSA-69017
Set type: pathway
Association: protein-pathway associations from curated pathways
Measurement: association by literature curation

Genes (60):
ADRM1 ANAPC1 ANAPC10 ANAPC11 ANAPC15 ANAPC16 ANAPC2 ANAPC4 ANAPC5 ANAPC7 CCNA1 CCNA2 CCNE1 CCNE2 CDC16 CDC23 CDC26 CDC27 CDC6 CDK2 FZR1 PSMA1 PSMA2 PSMA3 PSMA4
PSMA5 PSMA6 PSMA7 PSMB1 PSMB2 PSMB3 PSMB4 PSMB5 PSMB6 PSMB7 PSMC1 PSMC2 PSMC3 PSMC4 PSMC5 PSMC6 PSMD1 PSMD11 PSMD12 PSMD13 PSMD14 PSMD2 PSMD3 PSMD6 PSMD7
PSMD8 RPS27A SEM1 UBA52 UBB UBC UBE2C UBE2D1 UBE2E1 UBE2S
